GO term: maintenance of DNA trinucleotide repeats
Species: Aspergillus nidulans FGSC A4
Database: Gene Ontology annotations
Description: Any process involved in sustaining the fidelity and copy number of DNA trinucleotide repeats. DNA trinucleotide repeats are naturally occurring runs of three base-pairs.
Identifier: GO:0035753
Parent terms: is a maintenance of DNA repeat elements
Aspect: biological process
Evidence codes: IEA electronic annotation

Genes annotated directly (3):
- ANIA_06069 (DNA ligase (ATP) CDC9): involved in, IEA
- ANIA_03619 (MRX complex DNA-binding subunit): involved in, IEA
- ANIA_00556 (MRX complex nuclease subunit): involved in, IEA
